# BL41

Organism: Homo sapiens
Source: Harmonizome dataset CCLE Cell Line Gene Expression Profiles
Set type: cell line
Association: gene-cell line associations by differential expression of gene across cell lines
Measurement: gene expression by microarray

Human Burkitt lymphoma cell line; established from the tumor tissue of an 8-year-old Caucasian boy with Burkitt lymphoma. (BRENDA Tissue and Enzyme Source Ontology, BTO_0003854)

High expression (759):
NLRP14, CACYBP, ACY3, LRRC14, CARMIL2, METTL13, SRRT, RHOBTB2, FIRRM, PRRC2C, NUP205, KIAA0040, KLHL18, ANP32A-IT1, FCRLA, LUC7L2, ZNF696, AKAP10, CTRL, SNHG4, LINC02693, IGKV4-1, USP22, SAFB, ZNF107,
NOM1, DDX18, RABGAP1L, SRSF2, CAPN10, DUT, TMEM11, MAP2K3, RECQL4, HMGB4, S100Z, TMEM243, TONSL, RSBN1L, MRTO4, BTBD1, EDRF1, MCM7, PRDM15, DANCR, CDC25A, GFM1, DDX51, RNF144B, ZWILCH,
WDR76, ANP32A, DHX37, SND1-IT1, MIR600HG, TRPM7, ANKLE1, NIPA2, ISG20L2, NCBP1, NDUFAF4, CBLL1, SSBP1, WDR77, PRPF3, POLE3, FAM167A-AS1, OR8B2, DNAJC2, KLHL6, POLR3C, LOC100506302, EPM2A, CENPL, SIT1,
E2F2, EDC4, EML6, TRRAP, CNOT4, PRKAR2B, SMC4, SLTM, RINT1, DNA2, PAXIP1, MIR17HG, AFG2B, ALDH5A1, BEND4, UTP15, CUL1, RPIA, LOC283038, LRRK1, FXN, N4BP3, ATAD3B, MIEF1, DDX19A,
ZNF252P-AS1, DAZAP1, CNTN5, SETD2, RRN3P3, SH2B2, FAM81A, SMARCA5, PDCD7, RFC3, DDX21, LYAR, CCDC142, TRDV3, ORC5, ZNF680, AFG3L1P, PUS7, DDX23, FANCA, LINC01553, CCDC110, ATR, MGC27345, NOP16,
LOC400654, LARP4, MFAP1, ZBTB2, TRA2B, MTA3, TRMT10A, NAA15, IGLV9-49, ANKRD36BP2, ANAPC7, TOMM70, NUDT17, EXOSC7, MCM6, ELL3, PSMA8, NFATC1, ABCF2, PRDM10, PIF1, MKLN1, NUCLEOLIN, CSK, RBM14,
RBM28, LEAP2, SGO1, DDX54, NOL9, GTPBP3, CHERP, ZNF385B, KLHL20, DDX31, HNRNPCL1, SHCBP1L, SEC62, MDS2, XRCC2, LINS1, CARD11, METTL18, INTS14, PDCD11, PYHIN1, BMS1, TCERG1, SRSF1, ZNF215,
BIK, EIF3J, SART3, KMT2C, ZDHHC11, DBF4, KBTBD8, GPATCH4, WDR36, API5, PRKY, SETD1A, MCM4, R3HCC1L, TWNK, HSPH1, IGLV3-1, GPLD1, TCL1B, SNX22, SLC7A6, GTF2I, USP13, PRKAR1B, PUF60,
SMPD3, ORC1, ACSF3, SNX1, RITA1, KLRC4, ZNHIT6, STAG1, SENP1, TIPIN, MCM10, C8orf33, ZBTB49, KLHDC4, RC3H1, TAGAP, GMEB1, ST6GAL1, RUBCNL, CNOT1, ADAM30, MAGOHB, IDH3A, BCL7A, PUS7L,
MSR1, TSN, ZNF804A, PI4KB, IFNLR1, ANP32E, TUBGCP5, ZNF276, TOPBP1, ING3, MCM5, PLCL2, DHX15, MRPS14, TNFSF8, TTLL4, TARS2, ZNF749, UBTF, RSKR, DHX34, RBM33, C9, BANP, RPRD2,
DNHD1, MEPCE, LEO1, TDRD6, KRIT1, NDC1, ABCA6, GPR25, CHD1L, HS2ST1, ANKRD12, BACH2, CDC42, TRMT10C, COPS2, NAA16, RRP12, GGA2, CCDC66, RNF115, EDC3, FBXO41, MRPL16, MRPL9, SLC7A6OS,
FCRL2, CUX1, FCRL1, LY86-AS1, GPR75, TERT, SLC25A32, NLRC3, RPUSD2, KCNJ1, ADORA2A, PARP1, FARSB, BLOC1S6, WDCP, RRP1B, ZNF589, SLC35B4, ACTRT2, NAT10, ESPL1, NUFIP1, POLA2, AP4E1, RHBDD1,
EXOSC3, CXCR5, TKTL2, PEX11B, POU2F2, LOC100128751, FASTKD2, CCT3, ESR2, KATNAL2, TUFM, PDS5A, PVRIG, WDR33, AP3B1, HNRNPA3P1, CTCF, DCAF1, NOP14, PPP2R3B, SMARCA4, RAD18, TBX10, ZCCHC4, RGCC,
GTPBP4, HEATR3, JRK, NADK, MYBL2, ARIH1, TBCCD1, TNPO3, BMP3, AKAP13, DDX20, NLRP7, SLC2A5, HSPA8, CD72, OGG1, ACADM, SETDB1, CDV3, AFF2, GINS3, INTS9, GTF2A2, SFSWAP, NUP42,
CRAMP1, ZNF251, IGLV6-57, POLR3B, GPBP1, CLDN23, RAPGEF6, DHX38, EIF3B, SELENOH, GGA1, TCP1, GNA13, SCAF11, POLG, EP300, ILF3, PTPN22, PPRC1, DDX39A, FIP1L1, RBM15, ZNF814, MEF2D, DPP8,
DNAAF10, SNTN, ZNF407, LOC729164, MFNG, SPIB, CPSF4, DHX9, REL, NEURL4, EIF5B, DDX46, REXO4, GAR1, NLRP11, TLR9, POLR3E, ZBTB37, TERF2, LIN54, RBM48, VAMP4, UBA5, LOC400958, TCF3,
RASAL1, APBB1IP, TAF1C, PARN, SPEN, PPP1R2, IGKC, SF3A1, PGGT1B, PDZRN4, PPIH, UTP4, EYA3, RERE, LOC100506797, RAD51, PMCH, ARMC8, CCL8, SETD6, SNAPC4, OGFOD1, UPF1, BUD13, NFKBID,
MRM1, NSUN5P1, FCGR2B, NAPSA, MRGPRX1, PARPBP, NELFA, CEP63, POLR3K, TRAJ41, HMG20A, WDHD1, KRTAP9-3, C1orf52, NRF1, SLC34A1, ARIH2, ETS1, ZNF101, SCML2, SMC5, TRABD, CD84, EXOSC9, HNRNPC,
SNRPD3, POLR2J, THOC1, LY6G5B, PPIL2, METAP2, CTU2, POT1, CMSS1, PDE12, MDN1, ZNF592, SERBP1, POP7, NUP98, RBM38, INE1, E2F4, AKAP8, EIF4G1, C12orf43, CRHBP, PHF8, RBM8A, RRN3P2,
WDR4, POLR1HASP, PDILT, LSG1, TLR10, NUP58, ALKBH4, KLRC3, DLD, TBC1D1, LINC00852, HSF1, PPHLN1, SLC68A1, DUS4L, SLAMF6, NSUN5, NAF1, CFAP298, UBP1, CBFA2T3, DMC1, SNHG7, TMEM131L, CYP7A1,
NUP93, UBXN11, LOC100507006, ZNF767P, SNRPC, POLH, GNL3L, PHTF2, TFDP2, MARCHF8, DBR1, RGS13, CCDC88C, LAMB4, PDE4DIP, DTX1, CD79B, DHODH, FOXP1-IT1, STARD7, RANBP2, EFL1, GORAB, BRCA1, HORMAD2,
GTPBP10, HERC1, SMG5, ZNF639, TCHP, PES1, CNTRL, NAA25, FANCM, NFX1, PRPF38B, MON1A, ABCE1, RPS27A, SMARCB1, ALDH18A1, E2F5, LOC100505942, HAUS2, POLR2D, SCAF4, NIFK, AHSA1, PHAX, RPL8,
CNR1, STRBP, TASOR2, SRCAP, TOP1MT, AEN, ACTR8, BAZ1B, TFIP11, RAD17, RRP9, HNRNPAB, DOT1L, ZNF655, PPP2R5C, UBE3C, PRMT7, URB2, IKZF5, DNMT1, HSP90AB1, SNU13, ATAD3A, AMZ2P1, SNAPC5,
RRP8, HEATR1, PMPCB, SNORA64, FBXO45, NOLC1, DIS3, SLC25A27, NME9, MGC16142, H2BC13, SMC2, CD2BP2, TRBC2, RBM17, EXOG, TMA16, PLA2G15, SYNCRIP, DOK3, ANAPC4, CDHR3, CAPSL, HAUS8, IGHM,
NFRKB, MASP2, UBE3D, UTP14A, SLC25A19, TLK1, NUP153, ZNF212, FCRL5, NUDT21, LOC100507616, TOP1, AAGAB, CPNE2, ZNF789, LOC100506999, TCL1A, OR2H1, FBXO15, DDX55, PPTC7, NOL6, PELI1, LNPEP, PINX1,
UBE2Q1, PLCG2, RAPGEF5, POLR1F, POU2F1, BCL6, TRMT6, TIAL1, NUP210, ZC3HC1, PDZD9, HNRNPH3, MRPL4, MTMR1, BMP7, BLK, SCRIB, SMARCD1, POLR1B, HEPACAM, ST7-AS2, GEN1, MCMBP, NIP7, LOC100505549,
NCOA5, CNR2, ZBTB14, PPP3CC, SBF1, FAM107B, DLEU1, CACTIN, ATXN2L, DDX28, OSBPL3, FCRL3, SYNRG, UTP20, BCAS4, POP1, TTI2, POLD1, CHCHD4, GRIK3, SRRD, GPR22, CPSF6, TXLNB, COMMD5,
WDR3, ITGB1BP2, ZUP1, LOC100505564, SNHG15, AICDA, XPO4, WDR97, RAPGEF1, USP36, STK40, ZNF547, LIG3, LOC388692, TAF4B, SF3B3, TPM3, MCOLN2, MGARP, SIN3A, LOC574538, NIBAN3, ZNF296, MDH2, MAGOH,
MRPS25, MEIG1, KLRA1P, NOL11, GPM6A, C15orf40, PARG, PPP1R12C, DAXX, FANCI, YTHDC2, MRPL46, METTL21A, BUB1B, SLC35E3, MTPAP, ZNF831, BEST3, LOC646214, MRPS21, HLA-DOB, MSH6, ZKSCAN5, CSKMT, NOL10,
CPSF1, DENND4A, PUS1, FASTKD3, MARS2, CD52, ICE2, EZH2, SHLD1, SDHAF3, SLC35D1, RCSD1, FAM181A, CPNE5, PIK3AP1, DENND4B, PCLAF, ADPGK, SBNO1, PRR22, RRM1, CD22, GJD2, MRPL3, ELP6,
BRS3, RUBCN, ATP5MF, FUBP1, HNRNPR, MED26, PIK3CG, LINC00597, UBE2D2

Low expression (274):
H1-10, GABARAP, ABHD4, ZMYND11, CSTB, NDUFS4, TOR1AIP1, ULK1, LOC284933, ERMAP, ZFAND3, SFT2D3, TTC38, FAM20B, DHRS12, AGAP3, FAHD1, TMEM63B, NCK2, ZNF32, MT1G, FNDC7, SLC9D1, MYF5, RNF167,
SLC66A1, IQGAP3, YPEL5, TMEM132E, ERFE, ACADS, PEMT, ZNF302, XBP1, SOCS3, ZMIZ1, GPSM1, ZBTB4, NR1D1, TRIOBP, TRIM44, CD151, ACADVL, ZNF133, SIL1, PLPP5, BRD3, IKZF4, NLGN2, PRXL2A,
BLVRA, SLC4A11, SUB1, CEBPD, CACNB3, GLIS3-AS1, GOLGB1, RNF11, FHIP2B, HAGH, EIF4EBP1, SLC27A1, HEATR6, SEMA4C, CLOCK, SVIL, RPN1, SACK1H, TMEM165, ROGDI, BTD, BMAL1, KLF2, TUFT1, THBS4,
ALX3, RAPGEF2, SRD5A3, UBAC2, SYS1, SLC25A24, GOLM1, TMEM234, HEXB, ANXA4, DLG5, ARHGEF11, MGST3, PTTG1IP, KBTBD7, ITM2C, GSK3B, SUOX, SNX7, TBC1D17, DNAJC28, CTTNBP2NL, NUTM1, SOWAHA, STN1,
LYSMD2, ACTN1, TMEM14C, MIR23AHG, SLC12A6, CFAP69, PLBD2, ZNF627, CDIPT, CAPNS1, MCHR2, RNPEP, RALB, FAM50A, GNS, PF4V1, ASAP2, SPATA7, ZNF74, ACSS1, FLJ23867, RAI2, SLC22A14, CFAP36, LMNA,
GPRASP3, SEC22A, WDR5B, RILP, WDFY3-AS2, LOC100506272, PVR, CDC42BPA, TRIP10, DHX32, TCN2, CNKSR3, PIMREG, NPB, KCTD21, SH3RF1, SPATA20, PINK1, LGALS1, TBC1D16, AKIP1, PLOD3, CTDSPL, CUL7, RIC8B,
POMGNT2, MICALL2, TM9SF2, TSPAN31, COPG1, USP40, LAPTM4A, ARHGEF17, ZNF214, STX8, YIPF3, PLA2G1B, TOR1AIP2, CD63, MAN1B1, LINC02880, LOC100506504, CYB5A, ERGIC3, G6PC3, VPS26B, NFIC, PPDPF, SLC41A3, PLD3,
KDELR1, PCCA, CHCHD6, MAFF, ENO2, ZNF783, KRTAP4-2, HSD11B1L, ZBTB42, GORASP1, EIF2AK4, C6orf47, PARD3, ABTB1, TCEAL1, ZNF599, ATOX1, TSPAN9, TIMP1, MARVELD1, TMEM9, SEPTIN8, ETHE1, TJP1, ZNF362,
PXMP4, CTTN, EPAS1, TTC7B, KLF3, SLC35E4, DDAH1, LYRM9, DST, SLC25A29, LOC730098, PCYOX1, DYSF, ATRAID, MINPP1, ATXN7L1, RHOC, MIEF2, SNX33, MOV10, TPRA1, CBR1, CBY1, ITGB5, CLIP1,
GPR27, TPMT, CHMP6, STK31, ITM2B, RPS6KA4, PDXK, HNRNPLL, NMT2, RILPL1, SCARB2, KLHL22, ADAM15, AMT, SYT6, CCDC24, MBOAT1, CDC14B, TENT5B, TMEM179B, ZNF615, MUC12, CARD19, ZSWIM1, BIVM,
PLAUR, OTUD7B, TSC22D3, GPX4, TCF7L2, ATN1, DRC4, RXRA, TANC1, F12, CITED4, FOSL1, RASL10B, NPC2, SSR4, MINK1, ZNF449, DUSP6, GLUL, RHOBTB3, NOL4L, BHLHE40, PCED1A, NIPSNAP1
